Gene set: circadian
Organism: Homo sapiens
Source: Harmonizome dataset GeneRIF Biological Term Annotations
Set type: biological term
Association: gene-biological term associations from literature-supported statements describing functions of genes
Measurement: association by literature curation

Genes (113):
- BMAL1 (basic helix-loop-helix ARNT like 1)
- KDM8 (lysine demethylase 8 (putative))
- NR1D2 (nuclear receptor subfamily 1 group D member 2)
- DPYD (dihydropyrimidine dehydrogenase)
- MATR3 (matrin 3)
- SNAI1 (snail family transcriptional repressor 1)
- TOP2A (DNA topoisomerase II alpha)
- CHGA (chromogranin A)
- RORB (RAR related orphan receptor B)
- PER1 (period circadian regulator 1)
- NCOR1 (nuclear receptor corepressor 1)
- AMH (anti-Mullerian hormone)
- RFX4 (regulatory factor X4)
- HTR7 (5-hydroxytryptamine receptor 7)
- NR3C1 (nuclear receptor subfamily 3 group C member 1)
- CTNNB1 (catenin beta 1)
- CRY1 (cryptochrome circadian regulator 1)
- ADORA2A (adenosine A2a receptor)
- KLF15 (KLF transcription factor 15)
- CRY2 (cryptochrome circadian regulator 2)
- ESR1 (estrogen receptor 1)
- SERPINE1 (serpin family E member 1)
- GRIK2 (glutamate ionotropic receptor kainate type subunit 2)
- GSK3B (glycogen synthase kinase 3 beta)
- CCKBR (cholecystokinin B receptor)
- PRDX2 (peroxiredoxin 2)
- PRMT5 (protein arginine methyltransferase 5)
- F3 (coagulation factor III, tissue factor)
- EZH2 (enhancer of zeste 2 polycomb repressive complex 2 subunit)
- THPO (thrombopoietin)
- BTRC (beta-transducin repeat containing E3 ubiquitin protein ligase)
- PROK2 (prokineticin 2)
- HDAC3 (histone deacetylase 3)
- MAP2K7 (mitogen-activated protein kinase kinase 7)
- NFKB1 (nuclear factor kappa B subunit 1)
- PER3 (period circadian regulator 3)
- TNF (tumor necrosis factor)
- IL6 (interleukin 6)
- SLC6A4 (solute carrier family 6 member 4)
- THBD (thrombomodulin)
- NOCT (nocturnin)
- KRAS (KRas proto-oncogene, GTPase)
- EPO (erythropoietin)
- RORA (RAR related orphan receptor A)
- AVP (arginine vasopressin)
- ACE (angiotensin I converting enzyme)
- HLF (HLF transcription factor, PAR bZIP family member)
- HUWE1 (HECT, UBA and WWE domain containing E3 ubiquitin protein ligase 1)
- HCRT (hypocretin neuropeptide precursor)
- PTGDS (prostaglandin D2 synthase)
- ESR2 (estrogen receptor 2)
- METTL3 (methyltransferase 3, N6-adenosine-methyltransferase complex catalytic subunit)
- TERT (telomerase reverse transcriptase)
- NR1D1 (nuclear receptor subfamily 1 group D member 1)
- MIR182 (microRNA 182)
- BDNF (brain derived neurotrophic factor)
- RELB (RELB proto-oncogene, NF-kB subunit)
- TIMELESS (timeless circadian regulator)
- ERN1 (endoplasmic reticulum to nucleus signaling 1)
- COL2A1 (collagen type II alpha 1 chain)
- AQP3 (aquaporin 3 (Gill blood group))
- F7 (coagulation factor VII)
- XPA (XPA, DNA damage recognition and repair factor)
- USP2 (ubiquitin specific peptidase 2)
- IMMT (inner membrane mitochondrial protein)
- APLN (apelin)
- FGF21 (fibroblast growth factor 21)
- NPAS3 (neuronal PAS domain protein 3)
- NPAS2 (neuronal PAS domain protein 2)
- MIR142 (microRNA 142)
- APOH (apolipoprotein H)
- FBXL3 (F-box and leucine rich repeat protein 3)
- NPPB (natriuretic peptide B)
- PRL (prolactin)
- MTNR1B (melatonin receptor 1B)
- RBM4 (RNA binding motif protein 4)
- KL (klotho)
- CSNK1E (casein kinase 1 epsilon)
- TFPI (tissue factor pathway inhibitor)
- SELE (selectin E)
- FGF23 (fibroblast growth factor 23)
- IFNG (interferon gamma)
- PER2 (period circadian regulator 2)
- COMT (catechol-O-methyltransferase)
- PPP5C (protein phosphatase 5 catalytic subunit)
- RAI1 (retinoic acid induced 1)
- VCAM1 (vascular cell adhesion molecule 1)
- HERC2 (HECT and RLD domain containing E3 ubiquitin protein ligase 2)
- CLOCK (clock circadian regulator)
- MTA1 (metastasis associated 1)
- SMAD3 (SMAD family member 3)
- ADIPOQ (adiponectin, C1Q and collagen domain containing)
- SIRT6 (sirtuin 6)
- DRD2 (dopamine receptor D2)
- LEPR (leptin receptor)
- NOX4 (NADPH oxidase 4)
- CTSS (cathepsin S)
- MIR494 (microRNA 494)
- LEP (leptin)
- BHLHE41 (basic helix-loop-helix family member e41)
- PAM (peptidylglycine alpha-amidating monooxygenase)
- BMAL2 (basic helix-loop-helix ARNT like 2)
- CYP2D6 (cytochrome P450 family 2 subfamily D member 6 (gene/pseudogene))
- PROKR2 (prokineticin receptor 2)
- KISS1 (KiSS-1 metastasis suppressor)
- GCG (glucagon)
- RPSA (ribosomal protein SA)
- RETN (resistin)
- CYP2E1 (cytochrome P450 family 2 subfamily E member 1)
- NMS (neuromedin S)
- LEPQTL1 (Leptin, serum levels of)
- HSPA1A (heat shock protein family A (Hsp70) member 1A)
- ASMT (acetylserotonin O-methyltransferase)
